# CDC20

Organism: Homo sapiens
Source: Harmonizome dataset Pathway Commons Protein-Protein Interactions
Set type: interacting protein
Association: protein-protein associations from low-throughput or high-throughput protein-protein interaction data
Measurement: association by data aggregation

cell division cycle 20. CDC20 appears to act as a regulatory protein interacting with several other proteins at multiple points in the cell cycle. It is required for two microtubule-dependent processes, nuclear movement prior to anaphase and chromosome separation. [provided by RefSeq, Jul 2008] (NCBI Entrez Gene Database, 991)

Genes (661):
ECT2 LRRC40 RPS13 PNN PUM1 LRWD1 CAPNS1 AURKB RIF1 PSMD12 FRY HSPA6 INSR SPTAN1 NEK2 DAXX HNRNPM TAS2R13 PTBP2 DDX3X XPO5 ORC2 SNX12 PSMD11 PARVA
INTS3 RBM7 ITPK1 RASSF1 ERCC1 FBXO5 CNOT10 MNAT1 KRTAP9-2 SART1 DDX41 KDM1A SIRT2 ARCN1 PSMB8 TUBB4B MELK TCP1 SNRNP200 STAU1 EIF3I CCNA1 TUBGCP2 RNF32-DT XPNPEP3
SRP54 PSMB10 CDC6 EHD4 SCAF8 KPNA2 RANBP2 MRE11 RCOR1 STAB1 DCTN2 IPO7 PSMD6 CHD8 MDC1 KRTAP9-3 CDK2 PSMC5 HSPA9 ERAL1 ETV6 EIF3G HNRNPF NPM1 KRT31
CUEDC2 LENG9 YLPM1 MARK2 CAPG CDK1 PSMD10 PSMB4 CCT5 MYO15B CWC15 DDX5 CCDC59 CCNB2 SSUH2 ACTR2 SMARCA5 MAPK15 GULP1 POLD1 MAML3 PSMB9 GCN1 POLR3E RAVER1
COPS5 DSN1 SPC25 THAP1 PDLIM7 RFX5 CREBBP CPVL STAG2 SKP2 SNRPD3 SRP68 EWSR1 POLR3D GEMIN4 CPSF3 PKN2 EIF4A2 HNRNPC SUMO1 CDC16 PRP4K SKP1 SF3B2 PLEC
GATAD2A ARHGEF1 ANAPC10 PELO RNF130 CPSF2 PSME1 ABCF3 KIF11 FEN1 PSME2 DSC1 TCOF1 CKS2 DDX6 CLSPN PCBP1 KIF2C TRMT1L EIF2B4 ANAPC16 HSPA1B TUBB CDK7 GNAS
VPS33B HOMER1 PSMB2 HSF1 CPSF7 CDT1 AFG2A HSF2 NUF2 TBL1XR1 CHEK1 GTF3C5 BAZ1A PSMD8 RPL13 SMARCB1 LMNA CUL1 RFC2 NUDT21 MAP2K7 KRT85 HNRNPU ELAVL1 EIF2A
ACTB GTF3C2 EIF4A3 ESPL1 RBM45 RNF34 RBL2 PSMD4 USO1 TRIP13 PRPF3 CCT6A SIN3A DNM2 ELP1 IPO5 ANLN USP24 PCNT UBL4A KIF4A EIF4G2 PSMD14 SREK1 SMARCC1
ENAH DMAP1 CCNJ INTS1 DEPDC7 TAF5L UBA5 SOSTDC1 DDX17 CTNND1 MED12L EIF2D IPO9 HDAC1 GPS2 PRCC RPL31 SMC2 SPEN EEF1A1 SF3B1 EPPK1 SNRPA RXRB TGFBR1
ZC3HC1 DYNC1LI1 MVP CCT4 RAD50 HSP90AB1 SF3B3 DYNC1LI2 RACGAP1 SMCHD1 RBL1 RBM17 SNRPD1 MED12 TNFAIP2 CCNA2 HUWE1 UBE2N NELFB COPG1 SRSF4 NDC80 PAXIP1 PHF8 ARGLU1
PHGDH GTF2I CKS1B SMARCAD1 EIF4A1 TRAP1 SENP3 NIPBL PSMA3 ANAPC4 INTS8 PSMA7 MED4 PSMB7 EPS8L2 SUGT1 SMARCC2 NEDD8 MDN1 ANAPC2 TMPO TP73 BCAS2 UBN1 RCN1
RBBP7 EXOC2 MYBBP1A PRPF6 HELLS MIS12 VPS51 UNC45A INTS6 PPFIA1 FAF1 USP10 RUVBL1 PPM1D CLASP1 HNRNPK CSE1L RBM39 FBXW5 ABCF1 MPP2 COPB2 MTA2 RBBP5 SCYL2
SMARCD1 UBC PRKDC RPS6KA4 PLRG1 PSME4 TMOD3 ARID1A LAS1L PSMD2 PSMD7 PSTPIP2 TLN1 MSH6 GSDME CDKN1C PTBP3 UBB CDKN1B ELF2 ANAPC13 NFKB2 AXIN2 NCAPD2 YWHAE
DIDO1 DOCK8 CCNE2 CDK9 CDC73 CCT3 EXOC7 SNRPA1 FANCI USP37 U2AF2 SEC23A SNRNP40 OXSR1 ETF1 HDAC2 AP1B1 CDC5L TIAL1 C1orf52 NBN PSMC4 SMARCE1 GAPDH EDC4
YEATS4 GTPBP1 PTTG1 TK1 SMC4 NACC1 UCHL5 AHSG ZNF638 PCBP2 TRRAP SMC3 HNRNPA2B1 SF3A3 MATR3 DDX19B NAT10 ANAPC5 STK24 HSP90B1 ANAPC7 ZBTB7C FZR1 NSL1 CCT8
ACTL6A TANC2 PSMC2 HSPA5 TLN2 PSMC6 VIM BCLAF1 EHMT1 RPL22 UBE2S EP300 NUP107 ANAPC11 SUPT16H CARD10 BUB3 TAF15 TRIM21 PFKP DDX39B AURKA RFC3 HSPA12A KRT32
UPF2 CILP CDC27 ANAPC1 TRIM28 TUBA4A UBE2C POLR1C PSMB6 PSMF1 EHD1 BRD7 VPS36 APP PARVB BRD8 PSMD3 NUP93 BID KIF21A SETX CCT7 PSME3 SHC1 PIM1
PSMD5 SRSF7 LMO7 GMPS AHNAK KNL1 TOR1AIP1 DDX47 DDX39A RALY EXOC5 DDX42 KPNB1 WDR18 MAGEE2 MSH2 LIMS1 FHOD1 PSMA4 CHD1L HLTF U2SURP SNRNP70 MAD2L1 CAPZA1
KIF20A SPTBN1 CHERP PRPF8 PSMA6 CKAP5 TUBA1C U2AF1 MTA3 NCAPH ACTR1A HSP90AA1 SEH1L FASN HSPB1 KNSTRN DNM1L EFTUD2 ANXA7 SEPTIN9 SF3A2 SPC24 ANXA11 THRAP3 IQGAP1
MXI1 PTBP1 UPF1 BZW1 SEC24C TUBG1 CLINT1 PSMA2 GMNN KRTAP19-5 MACF1 PBRM1 AKAP8 ID1 SPATC1 PSMA5 TRUB1 ZWINT HDAC6 NF1 HBS1L PARP1 SMC1A MAP7 HAUS7
VPS33A GOLGA2 KANSL1 YARS2 HIC2 DTYMK PDE4D SHROOM3 MAP2K4 UBE2D2 DNAJA1 HECW2 RFC4 HSPA1L DSP PSMD13 MAD2L2 NIBAN2 CCNB1 NCOR1 SRRM1 RTCB BTAF1 SNW1 UMPS
NONO SYMPK PAK4 ADNP RBBP4 EIF5B USP39 PSMA8 PSMB5 PMF1 HDLBP TWF1 RPL24 SNAPC4 RFX1 CNOT3 KHDRBS1 SMN2 BUB1B ERCC6L RPS6KB2 CCT2 NUDC STAT3 PFKM
ASAH1 CCND1 CDKN2AIP SCRIB DOCK5 CDC26 ANAPC15 PSMC3 NINL SNRPE CDC23 RPLP0 RBMX MAD2L1BP RPL23 FGFR1 XRN2 HNRNPH1 SNX2 PSMB1 COPA RFC5 MAD1L1 UBR5 NRG1
EXOC4 EIF2S3 CSTF3 BUB1 IST1 RUVBL2 TPX2 TRIM33 GNB3 SF3A1 PRPF19 PSMC1 CTNNA1 COPB1 PLK1 DDX19A WRNIP1 HIRA PSMD9 HSPA8 DDB1 GOLGB1 TUBB2A DRG1 BRD4
MYH9 PPP1CA TNPO1 SRP72 NUP155 TPR NUDT5 PPP2R1A HSPD1 PSMD1 ROCK2 DYNC1H1 CCNE1 ARFIP1 RAD18 TUBGCP3 TUBGCP4 CDR2 RPS3 RBM4 ARHGEF2 RANGAP1 PICALM WDR33 FANCD2
DIAPH1 TARDBP KRT33A ILF2 FUS CNOT1 SFI1 PSMB3 HOMER3 MED16 RNF17 BRD2 TTK TUBA1A NSUN5 CDK3 FERMT1 ORC3 EPB41L3 CNOT12 CDKN1A PSMA1 EXOSC10 KDM5B SRSF1
EIF3B TSG101 SFPQ COPG2 GEMIN6 MTREX NSF HIP1R LRRC1 BTRC UBE2M

Link: http://www.ncbi.nlm.nih.gov/gene/991
